Organism: Homo sapiens
Source: Harmonizome dataset Pathway Commons Protein-Protein Interactions
Set type: interacting protein
Association: protein-protein associations from low-throughput or high-throughput protein-protein interaction data
Measurement: association by data aggregation

Genes (750):
ABCF1, ABCF3, ACIN1, ACTA1, ACTB, ACTC1, ACTL6A, ACTN1, ACTR1A, ACTR2, ADNP, ADSL, AFG2A, AFG2B, AFG3L2, AHNAK, AKAP8, ANAPC1, ANAPC2, ANAPC7, ANLN, ANXA11, ANXA7, AP1B1, AP3B1,
APBB1IP, API5, APP, AQR, ARAP1, ARCN1, ARF4, ARF5, ARFGEF2, ARFIP1, ARGLU1, ARHGEF1, ARHGEF2, ARID1A, ATM, ATP5F1A, ATP5F1B, ATR, ATRX, AURKA, AURKB, BABAM1, BAZ1A, BCAS2, BCL7C,
BCLAF1, BID, BLM, BMPR2, BRD2, BRD4, BRD7, BRD8, BRIX1, BTAF1, BTK, BUB1, BUB1B, BUB3, BZW1, BZW2, CAMK2B, CAMK2D, CAMK2G, CAND1, CAPG, CAPZA1, CARD10, CCNB1, CCNT1,
CCT2, CCT3, CCT4, CCT5, CCT6A, CCT7, CCT8, CDC16, CDC20, CDC23, CDC27, CDC5L, CDC73, CDK1, CDK12, CDK2, CDK3, CDK9, CDKN2AIP, CHD1L, CHD3, CHD4, CHD7, CHD8, CHEK1,
CHERP, CKAP5, CLASP1, CLINT1, CLP1, CNOT1, CNOT10, CNOT12, CNOT3, COPA, COPB1, COPB2, COPG1, COPG2, COPS3, COPS5, COPS6, CPNE3, CPSF1, CPSF2, CPSF3, CPSF4, CPSF7, CSE1L, CSK,
CSTF3, CTNNA1, CTNND1, CTTN, CUL1, CWC15, DBN1, DCLK3, DCTN1, DCTN2, DDB1, DDX1, DDX17, DDX19A, DDX19B, DDX21, DDX23, DDX39A, DDX39B, DDX3X, DDX41, DDX42, DDX46, DDX47, DDX5,
DDX6, DEPDC7, DHX15, DHX8, DHX9, DIAPH1, DIAPH3, DIDO1, DIS3, DMAP1, DNAJA1, DNAJC13, DNM1L, DNM2, DOCK1, DOCK2, DOCK5, DOCK8, DPF2, DRG1, DSP, DTYMK, DYNC1H1, DYNC1LI1, DYNC1LI2,
EBNA1BP2, ECT2, EDC4, EEF1A1, EEF1A2, EEFSEC, EFTUD2, EHD1, EHD4, EHMT1, EIF2B4, EIF2D, EIF2S1, EIF2S2, EIF2S3, EIF3B, EIF3E, EIF3G, EIF3H, EIF3I, EIF3L, EIF4A1, EIF4A2, EIF4A3, EIF4G2,
EIF5B, ELAVL1, ELF2, ELP1, ENAH, EPB41L3, EPHA7, EPPK1, EPS8L2, ERAL1, ERCC1, ERCC6L, ETF1, ETV6, EWSR1, EXOC1, EXOC2, EXOC3, EXOC4, EXOC5, EXOC7, EXOSC10, EXOSC6, FAF1, FANCD2,
FANCI, FASN, FBXO25, FEN1, FERMT1, FHOD1, FIP1L1, FLNA, FUBP1, FUS, FYTTD1, G3BP2, GAPDH, GATAD2A, GATAD2B, GCN1, GEMIN4, GEMIN6, GMPS, GNA14, GNAS, GNB3, GOLGB1, GPS2, GSDME,
GSK3A, GSK3B, GSPT1, GTF2I, GTF3C1, GTF3C2, GTF3C3, GTF3C4, GTF3C5, GTPBP1, GTPBP4, GULP1, HADHA, HAUS7, HBS1L, HDAC1, HDAC2, HDLBP, HELLS, HIC2, HIP1R, HIRA, HLTF, HNRNPA0, HNRNPA1,
HNRNPA2B1, HNRNPA3, HNRNPAB, HNRNPC, HNRNPD, HNRNPF, HNRNPH1, HNRNPK, HNRNPM, HNRNPR, HNRNPU, HRNR, HSP90AA1, HSP90AB1, HSP90B1, HSPA12A, HSPA5, HSPA6, HSPA8, HSPB1, HSPD1, HTATSF1, HUWE1, IK, IKBKE,
ILF2, ILF3, ILK, INTS1, INTS12, INTS13, INTS3, INTS6, INTS8, IPO5, IPO7, IPO9, IQGAP1, ITPK1, KANSL1, KDM1A, KHDRBS1, KIF11, KIF21A, KIF27, KIF2C, KIF4A, KIF5B, KIFBP, KMT2D,
KNL1, KPNA1, KPNA2, KPNB1, KRT5, KTI12, LAS1L, LDLRAP1, LENG9, LIMS1, LMNA, LMO7, LRRC1, LRRC40, LRRC47, LRWD1, LUC7L2, MACF1, MAD1L1, MAGED2, MAGEE2, MAP2K2, MAP2K3, MAP2K4, MAP2K7,
MAP7, MAPK14, MARK2, MATR3, MBD3, MCTS1, MDN1, MED12, MED12L, MED16, MED4, MELK, METTL13, MLH1, MLKL, MORF4L1, MORF4L2, MPP2, MRE11, MSH2, MSH6, MTA2, MTA3, MTOR, MTREX,
MVP, MYBBP1A, MYH9, MYLK2, MYO15B, NACC1, NAT10, NBN, NCAPD2, NCAPG, NCAPH, NCOR1, NCOR2, NDC80, NDUFS1, NELFB, NELFCD, NF1, NFIC, NFKB2, NIBAN2, NIPBL, NOLC1, NONO, NPM1,
NR2C2, NR2F2, NR2F6, NRG1, NSF, NSUN5, NUCLEOLIN, NUDC, NUDT21, NUF2, NUP107, NUP153, NUP155, NUP37, NUP93, OLA1, ORC2, ORC3, OXSR1, PABPC1, PABPN1, PAK1, PAK4, PARP1, PARP4,
PARVA, PARVB, PAXIP1, PBRM1, PCBP1, PCBP2, PCF11, PCNT, PDCD6IP, PDLIM7, PELO, PELP1, PFKM, PFKP, PHGDH, PICALM, PIK3R4, PKN2, PKP3, PLEC, PLK1, PLRG1, PNN, POGZ, POLD1,
POLE, POLR1C, POLR2A, POLR2E, POLR3D, POLR3E, POTEKP, PPFIA1, PPM1D, PPP1CA, PPP2R1A, PPP2R1B, PRCC, PRKAA1, PRKAG1, PRKCA, PRKCD, PRKDC, PRP4K, PRPF19, PRPF3, PRPF40A, PRPF6, PRPF8, PRPS1,
PSMC1, PSMC2, PSMC3, PSMC4, PSMC5, PSMC6, PSMD1, PSMD11, PSMD12, PSMD13, PSMD2, PSMD3, PSTPIP2, PTBP1, PTBP2, PTBP3, PUF60, PUM1, PUM2, PURA, PWP1, RACGAP1, RAD18, RAD21, RAD50,
RAE1, RALY, RANBP2, RANGAP1, RAVER1, RBBP4, RBBP5, RBBP7, RBM10, RBM14, RBM15, RBM17, RBM39, RBM4, RBM45, RBM7, RBMX, RCOR1, RFC2, RFC3, RFC4, RFC5, RFX1, RFX5, RIF1,
RING1, RIOK1, RNF130, RNF17, RNF2, RNF32-DT, ROCK2, RPL12, RPL13, RPL19, RPL22, RPL23A, RPL24, RPL3, RPL31, RPL36, RPL4, RPL7A, RPL8, RPLP0, RPS13, RPS14, RPS18, RPS19, RPS25,
RPS3, RPS6KA3, RPS6KA4, RPS6KB2, RTCB, RUVBL1, RUVBL2, RXRB, SART1, SCAF8, SCRIB, SCYL2, SEC23A, SEC23B, SEC24C, SEC31B, SEH1L, SENP3, SEPTIN7, SEPTIN9, SETX, SF3A1, SF3A2, SF3A3, SF3B1,
SF3B2, SF3B3, SF3B4, SFI1, SFPQ, SHC1, SHOC2, SHROOM3, SIN3A, SMARCA2, SMARCA5, SMARCAD1, SMARCB1, SMARCC1, SMARCC2, SMARCD1, SMARCE1, SMC1A, SMC2, SMC3, SMC4, SMCHD1, SMN2, SNAPC4, SND1,
SNRNP200, SNRNP40, SNRNP70, SNRPA, SNRPA1, SNRPB2, SNRPD1, SNRPD3, SNRPE, SNUPN, SNW1, SNX12, SNX2, SPEN, SPTA1, SPTAN1, SPTBN1, SQSTM1, SREK1, SRP19, SRP54, SRP68, SRP72, SRRM1, SRRM2,
SRSF1, SRSF11, SRSF2, SRSF3, SRSF4, SRSF5, SRSF6, SRSF7, SSUH2, STAB1, STAG1, STAG2, STAT3, STK24, SUGT1, SUMO1, SUPT16H, SUPV3L1, SYMPK, SYNCRIP, TAF12, TAF15, TAF5L, TAF9, TANC2,
TAOK1, TARDBP, TBL1XR1, TCP1, THAP1, THOC1, THOC2, THRAP3, TIAL1, TLN1, TLN2, TMOD3, TMPO, TNFAIP2, TNK1, TNPO1, TOX4, TPR, TPX2, TRAP1, TRIM21, TRIM28, TRIP12, TRIP13, TRMT1,
TRMT1L, TRRAP, TRUB1, TSG101, TTK, TUBA1C, TUBA3E, TUBA4A, TUBB, TUBB1, TUBB3, TUBB4B, TUBG1, TUBGCP2, TUBGCP3, TUBGCP4, TUFM, TXNDC5, U2AF1, U2AF2, U2SURP, UBA3, UBA5, UBC, UBE2A,
UBE2M, UBE2N, UBE2Q1, UBE2S, UBL4A, UBN1, UBXN1, UCHL5, UMPS, UNC45A, UPF1, UPF2, USO1, USP10, USP24, USP28, USP39, USP48, USP5, VASP, VIM, VPS33A, VPS33B, VPS36, VPS51,
VRK1, WAPL, WARS1, WDR18, WDR33, WDR5, WIZ, WRNIP1, XPNPEP1, XPO5, XPO6, XRCC6, XRN2, YBX3, YEATS4, YES1, YLPM1, YTHDC2, YWHAE, YY1, ZBED1, ZBTB7C, ZC3HC1, ZNF326, ZNF638

Gene set: TWF1
twinfilin actin binding protein 1. This gene encodes twinfilin, an actin monomer-binding protein conserved from yeast to mammals. Studies of the mouse counterpart suggest that this protein may be an actin monomer-binding protein, and its localization to cortical G-actin-rich structures may be regulated by the small GTPase RAC1. [provided by RefSeq, Jul 2008] (NCBI Entrez Gene Database, 5756)
Link: http://www.ncbi.nlm.nih.gov/gene/5756
